cell-substrate junction organization (GO:0150115)
Homo sapiens, miEAA, GO Annotations indirect mature

microRNAs (61):
hsa-miR-32-5p, hsa-miR-548ay-5p, hsa-miR-4720-3p, hsa-miR-128-3p, hsa-miR-548f-5p, hsa-miR-215-5p, hsa-miR-548ad-5p, hsa-miR-369-3p, hsa-miR-548d-5p, hsa-miR-548y, hsa-miR-548x-5p, hsa-miR-548j-5p, hsa-miR-548aq-5p, hsa-miR-374b-5p, hsa-miR-19b-3p, hsa-miR-6516-3p, hsa-miR-548c-5p, hsa-miR-1909-5p, hsa-miR-3973, hsa-miR-1468-3p, hsa-miR-298, hsa-miR-548c-3p, hsa-miR-302c-3p, hsa-miR-548aw, hsa-miR-4804-3p,
hsa-miR-19a-3p, hsa-miR-548as-5p, hsa-miR-548bb-5p, hsa-miR-92b-3p, hsa-miR-374a-5p, hsa-miR-3678-3p, hsa-miR-5680, hsa-miR-548w, hsa-miR-548aj-5p, hsa-miR-101-3p, hsa-miR-520f-3p, hsa-miR-548ak, hsa-miR-548ae-5p, hsa-miR-548i, hsa-miR-548ar-5p, hsa-miR-361-5p, hsa-miR-548am-5p, hsa-miR-141-3p, hsa-miR-92a-3p, hsa-miR-559, hsa-miR-200a-3p, hsa-miR-1273h-3p, hsa-miR-548h-5p, hsa-miR-548a-5p, hsa-miR-93-5p,
hsa-miR-548ap-5p, hsa-miR-518a-5p, hsa-miR-548o-5p, hsa-miR-548au-5p, hsa-miR-1252-3p, hsa-miR-527, hsa-miR-9-5p, hsa-miR-548ab, hsa-miR-548g-5p, hsa-miR-192-5p, hsa-miR-548b-5p
